# ZNF420

Organism: Homo sapiens
Source: miEAA, miRTarBase mature

microRNAs (3):
- hsa-miR-124-3p
- hsa-miR-423-3p
- hsa-miR-92a-3p
